Set: MP_ABNORMAL_ENDODERM_MORPHOLOGY
Species: Mus musculus
Database: MSigDB 2026.2.Mm, Mammalian Phenotype Ontology
Description: any structural anomaly of the primary germ layer that lies remote from the surface of the embryo and gives rise to internal tissues such as gut
Exact source: MP:0014140

Members (7):
Cxxc1, Dact1, Gdf3, Slc31a1, Smad2, Smarcc1, Sox17
